mRNA stabilization
Canis lupus familiaris, Gene Ontology annotations

Prevention of degradation of mRNA molecules. In the absence of compensating changes in other processes, the slowing of mRNA degradation can result in an overall increase in the population of active mRNA molecules.

Identifier: GO:0048255
Parent terms: is a regulation of mRNA stability; is a RNA stabilization; is a negative regulation of mRNA catabolic process
Child terms with annotated genes: CRD-mediated mRNA stabilization (6); 3'-UTR-mediated mRNA stabilization (10)
Aspect: biological process
Evidence codes: IBA biological aspect of ancestor; IEA electronic annotation; ISS sequence or structural similarity

Genes annotated directly (2):
- VIP (vasoactive intestinal peptide): involved in, ISS
- DND1 (DND microRNA-mediated repression inhibitor 1): involved in, IBA

Genes annotated directly: involved in, IEA (18):
AXIN2 E2F1 EIF4ENIF1 FBLL1 GDNF IKBKE LARP1 LARP1B METTL14 NOCT NRDE2 PRRC2A QKI RBM24 THRAP3 TRAF2 TRAF3IP2 TRAF5

Genes annotated directly: involved in, IBA; IEA (5):
- TENT5D (terminal nucleotidyltransferase 5D)
- TENT5C (terminal nucleotidyltransferase 5C)
- TENT5B (terminal nucleotidyltransferase 5B)
- MEIOC (meiosis specific with coiled-coil domain)
- TENT5A (terminal nucleotidyltransferase 5A)

Further genes annotated to more specific terms (16):
- ADARB2 (adenosine deaminase RNA specific B2 (inactive))
- ANGEL2 (angel homolog 2)
- BOLL (boule homolog, RNA binding protein)
- CSDE1 (cold shock domain containing E1)
- DAZL (deleted in azoospermia like)
- DHX9 (DExH-box helicase 9)
- ELAVL1 (ELAV like RNA binding protein 1)
- ELAVL4 (ELAV like RNA binding protein 4)
- HNRNPD (heterogeneous nuclear ribonucleoprotein D)
- IGF2BP1 (insulin like growth factor 2 mRNA binding protein 1)
- IGF2BP3 (insulin like growth factor 2 mRNA binding protein 3)
- LOC480466 (ELAV-like protein 1)
- MYD88 (MYD88 innate immune signal transduction adaptor)
- RBM47 (RNA binding motif protein 47)
- SYNCRIP (synaptotagmin binding cytoplasmic RNA interacting protein)
- ZFP36 (ZFP36 ring finger protein)
